KLF11 (KLF transcription factor 11) (part 2 of 4)
Homo sapiens, TFLink, small- and large-scale evidence

Targets, continued:
RNF216, YAF2, CDCA4, TOP6BL, KANSL1, ARFGAP3, ADGRE5, TBC1D30, LAMP2, CDC25B, VSIR, MCM2, MIMS1, RND1, CIMIP6, SPHK2, NDUFB10, CHURC1-FNTB, FAM168B, GINS3, ITGAV, TAF13, PDXP, MCFD2, ZNF575,
SCRN2, PXN, LHX2, PIK3R3, LAMTOR2, RBM26, C1QTNF1, TAF1C, NAGPA, ETNK1, ADPGK, CYP3A5, LIN7B, PRRC2B, MTPN, DDX19B, TICRR, SF3A2, PGPEP1, TTC13, UAP1L1, TRIM5, TSPAN11, PPHLN1, TAOK3,
INKA1, DDX39A, TRIM56, PSMD13, MTMR3, MED31, PDPR, ANP32B, AKT2, GTF3C3, TPCN2, INO80, KDM5C, MAP2K3, CASK, CYP51A1, SNAPC4, TWSG1, PHC3, RDH14, SIRT6, NUP188, RAC3, SOCS4, MTO1,
CNTNAP5, ESPNL, EXOC2, SERPING1, KCTD18, IGF2, SRSF2, TCF7L1, TSFM, MRPL20, C7orf57, AUNIP, NF2, UBE2D1, MAT1A, XRCC2, ZNF844, ELOVL2, MGARP, TNRC6B, PUM2, TPBG, TRAPPC2, PISD, KLF2,
HACL2, SLC2A3, OTULIN, INTS8, SBNO2, ATP13A2, SNAP29, HNRNPA1, TMEM139, PTER, PNISR, SCARA5, BPNT1, MBD3L1, TMEM82, RABGGTB, PANK3, ADD1, DNAJC13, MICALL2, MAP3K6, UNC5B, GMNC, KIF15, BACE2,
PAFAH1B2, C2orf76, SGTB, P2RX6, SLC11A2, ZFP91, MFAP1, TIFA, OXSR1, NUP35, LYPLA2, MIR9-1HG, EIF2AK2, LONP1, TOR4A, CDK4, WBP2, RBM6, INPP4A, CSTB, WDR75, FMNL3, TUBGCP2, EIF3J, TMEM250,
SUCLG2, DTD2, BCKDHA, FUS, MFAP3L, ZNF768, FBXO17, BICD1, TANK, ENPP2, GSK3B, SETD1B, CNTNAP2, RPL32, CTSF, GLI3, FOXM1, SMIM19, VAMP4, RNF14, ECSIT, C1orf56, RAB8B, KCNJ4, MRPL42,
CDK13, HTD2, HDAC6, ARX, PCBP1, DUSP10, DLD, RTEL1-TNFRSF6B, SEZ6, BDH1, ERVK3-1, THBS4, ANK3, MRPL46, PAIP2B, MACROD2, VGLL3, CAPG, RSPO2, GMIP, AHI1, AHRR, ITGB3BP, FEZF1, GMPPB,
SRI, PPP4R2, TPGS1, ASCC2, SLCO2B1, ACSF2, GAS2, SCAF8, ZNF730, MAGOHB, H2BC13, TSPYL2, NUP50, PALM2AKAP2, JPT1, ABHD5, BCAM, TPK1, BNIP1, FN1, RBP1, SFXN4, SSU72, KCNH6, COX5A,
KLHL27, LSM2, ACKR2, GLIS3, DHRS4, OSMR, NDUFC2, NLGN2, PDGFA, AUH, NFKB2, UTY, ZSCAN26, KBTBD6, CDC25C, TMEM167A, C9orf72, SPNS1, GTF2F2, CREG1, SH3GLB1, CELF6, RAB9A, LCMT1, RASSF1,
PPARD, SLN, TMBIM1, NPR1, SLC35A5, SAP18, SLC8A2, MRPL57, KIF5B, DNAAF4, COQ2, RIOK1, CITED1, GYPC, NHSL3, OSBPL8, ZNF549, NDUFS7, PRELID2, DAB2IP, ZBTB26, WDR93, ZNF552, PHF7, THRSP,
WDR54, CAT, SESN2, CCDC126, SACK1H, SEC14L1, PSEN2, CDK11A, ALDH9A1, HDGF, YIPF4, CREBZF, CYP2E1, PLSCR4, BOD1L1, AMOTL2, TBCD, TBL1X, HOXB2, MYL12B, COG2, IVD, TEKT3, VPS13D, GTF3A,
VTI1A, MTLN, MT2A, CSDE1, APOLD1, HOXB9, WDR43, CFAP263, MECR, FUBP3, MYL11, POLA2, GTPBP1, AHNAK, ZNF506, ASF1A, SEH1L, MSRA, RFWD3, COL4A2, AKAP10, ARPP19, TOB1, CD2BP2, NID1,
C6orf52, NTAN1, PRRT1B, CORO7-PAM16, ANXA5, PPM1J, HELB, CUEDC2, FBXO15, GFI1B, KDM4A, DDX41, EED, DTL, MTCH1, LRRC14, FFAR4, ZNF525, PGBD2, SATB2, ZNF205, PER2, WDR7, ZSCAN23, CST3,
PLA2G2A, SLC51B, TM7SF2, SH3RF2, LSM12, MDH1, DHX57, MARCHF9, ZNF865, COL4A3, FIGNL1, INPP5D, CRHR1, MBTPS2, ATPAF1, RAD51AP1, CCDC74B, LDLRAP1, IRAK2, TMEM64, SOCS7, TRIM11, TATDN2, U2AF1L4, CERT1,
AK7, DHRS7B, ZNF627, NDC1, SLMAP, SEMA4B, TSPAN17, PIGF, TRAPPC6A, EML2, NELFB, UCK2, ARHGAP19, P3H4, ANKRD54, KIF6, TXN2, ATXN3, GARS1, RUVBL2, FZD5, RNF213, MBD5, DGAT1, TMEM41B,
PCK2, STPG1, ARMC2, RNF20, ACTL6B, EFHC1, PWP1, CFL2, TLCD1, DCAF12, NOL9, PRDM4, CCDC102B, TDRD3, SERPINB1, ERI1, UCN, STON2, VAMP1, ITGB5, CLK1, BAALC, CAPS2, CORO2A, PTS,
HAL, SAP30L, BAX, GSDME, EOGT, NUDT16L1, KIF2A, LRRFIP2, SMIM7, PSENEN, FKBP8, MOCOS, ZNF296, DNAJC19, WDR82, TMEM92, COX5B, STRN4, SMIM10, MGAT1, APP, AK6, TOMM40L, HEATR3, MSMO1,
C4orf36, SPSB3, FZD4, ATP5F1A, GON4L, ABHD17A, C11orf97, OLFML3, USP49, ERGIC1, CTHRC1, PDCD2, BAK1, CEP15, CMYA5, SERPINH1, ZNG1F, KARS1, TEAD4, GARIN5A, EZR, EPHX2, NUDT9, ELOC, RPL18A,
MKKS, SRP9, PRRT1, SLC2A1, GOLIM4, PAK4, SNRPB, FAM174A, NAPA, ERGIC3, CNOT12, ATG16L1, EFNB2, GCAT, ZFP37, E2F8, ZC3H8, SLC25A27, CCND1, DCLK2, ANGEL2, RPS21, ADNP, SLC25A42, TRMT112,
JRK, ABCD4, RHOQ, PLPPR2, AGRN, EVPLL, ZNF852, ZNF217, PTGR2, LCP2, RRP12, ZNF85, GRK1, SLA, TPX2, CFAP184, AUP1, TRIQK, MFN1, SLC39A9, KDM4C, C1GALT1C1, HEY2, ABTB3, SEPTIN11,
FBXO33, SLC1A4, PCSK7, LSM11, CMSS1, FPGT, TLCD2, ANGPTL6, TIGD5, CHCHD10, ZBTB11, RNASEH2A, SNX29, FBXL9P, MIB2, ZNF620, HM13, PI4KA, PEX1, PDCD5, PEX5L, ERP44, L2HGDH, SYNGR3, B4GAT1,
RPL22L1, SVIP, TMEM86A, RRN3, IFI35, TMEM253, RIOX1, NT5DC2, RXRB, SIPA1L3, TTC32, TBX6, OPRL1, NUDT21, ADRA1A, ANKRD12, FUCA2, TATDN1, TRIM45, NEMF, ATPAF2, ETFB, RBMS3, MRPS23, SEL1L3,
ASCC1, PTBP3, PDIA3, FBXO41, VKORC1, CDKN2C, RNH1, UQCR11, LHX3, WDR45B, HSPA13, PBDC1, TRAM1, AZI2, RASA2, ASB1, RPL28, ZNF155, CREBBP, FBXO46, UQCR10, PDCL3, EFS, EEF1G, ZNF267,
FIG4, PPP1R3B, B3GAT3, VTI1B, LIMS1, ZC3H18, EIF4B, PAQR5, TRA2B, MORN3, MTPAP, TAF3, RNPC3, MINDY1, CUL3, NAT9, ZNF70, SLC25A28, CLIC4, P2RX7, CALML4, GSPT1, THAP11, HAPSTR1, FAABTP,
STIL, IFRD1, KLHL28, CDC20B, BCL2L1, NFE2, DIS3, RABL6, ISLR, SNX8, DGKG, LRRC27, PNN, GEMIN4, ZDHHC5, MRPL19, TFAM, FTL, AJUBA, VWCE, CLDN16, ZNF66, TLK1, HSPB1, DIO2,
LSM14B, WDR83, ZNF837, NDUFAF3, GTF2H1, NSMCE4A, HERPUD2, LIM2, CHST1, ZNG1C, ABHD11, UBE2G1, PELO, CYREN, STK36, PPP4R1, RTL8B, PNPT1, CHFR, FBXL5, SLC27A3, ZNF384, FCF1, PLEKHA8, GBP1,
BANF1, TTK, HVCN1, DMC1, RANGAP1, AQP7, NR4A1, NDUFB11, ADIPOQ, LRRIQ1, CUL4A, HSPA2, ZNF782, TUBB4B, ZNF141, ZNF430, TMED1, UFSP2, SLC16A7, PXMP2, TBPL1, CFL1, TMEM117, PRP4K, PPP1R9B,
CEP152, NRCAM, ADPRS, TPRG1L, CYB5B, APOBEC3B, OPA3, MAPKBP1, RUSC1, SINHCAF, ATG4D, TMEM183A, DAZAP2, FYRD1, ATP5PF, CARHSP1, ZWINT, EXOC1, METTL14, TPH2, DLGAP4, SH3RF3, CDC14B, ABCG1, APH1B,
XPO1, NMRAL1, DHRS3, ABHD16A, SS18L1, INTS1, CFAP298, GMFB, NCOA6, PSMC5, PIMREG, FEZ1, DCAF8, TMEM14B, EXOC6, RAB35, NARS2, PA2G4, RNF185, MCU, TRIB1, EIF2B1, CHST14, ALDH3B2, DDIT3,
SLC22A11, HMCES, HIRIP3, ZNF718, PPIL2, MRE11, ZNF286A, SMOX, TMEM187, MCRIP1, ST6GALNAC4, ANXA6, WDR11, BCL2L2, H2BC21, QSER1, SSR1, NXF1, FHIP1A, AKAP8, ABCC3, MEF2C, SNX21, MYC, SIN3A,
SLC9B1, TSACC, UVSSA, RUNDC3A, CSPG4, ITGA7, ULK2, AP5Z1, FDPS, OAZ1, VSNL1, EIF4A3, MAPKAPK5, ATP5MC2, DCAF11, ARHGEF16, USE1, GCNT1, CDH2, GNMT, SCPEP1, MTERF4, RPL17-C18orf32, CNOT4, TSPAN5,
PRICKLE3, MOB3A, ARHGAP29, TRAFD1, PSMF1, CELF1, THEMIS2, PNMA1, ATG13, GGT7, YIPF6, PHF19, HSPB2, ALDH3A2, TMEM38A, CREB3L4, FBXO42, PPCS, DGCR8, NKIRAS2, PAWR, BRF2, NAXE, CAMK2N1, RMC1,
PHLDA1, HAT1, BARHL1, CLEC16A, SLTM, KCTD7, SCAF4, PDP2, FAM217B, TPRKB, DRC8, SCAMP5, SNAPC2, ALAD, TOMM6, TMEM221, MYO5C, ENTREP3, SMAD4, RPS2, FAM135A, HSBP1L1, ARHGAP40, NSD3, DPH3,
LYPLAL1, YAP1, PEX14, CCDC120, PLCL1, RFTN2, JADE2, FOXA2, ACY1, PLK2, SEL1L, SYNJ1, WASL, BRCA1, C1orf122, RENBP, ORMDL1, SUGT1, ABCC10, ZNF490, NSL1, STX6, HOXA1, LURAP1L, AAMP,
UBB, KRR1, MGST3, DDX5, MBD2, NECAP1, DERL2, ZNF507, KMT2B, GPATCH2, QSOX1, YOD1, MTERF2, GDF5, DMTN, GPRC5A, STT3A, PLEKHG6, ITPR1, PKIA, FOXN3, LANCL2, MYO1C, INO80C, POLR3C,
SAMD4A, YBX3, CYB561, ZNF555, UBE2D3, TTC5, SUB1, TRIM68, RAB3IP, SPRYD7, GRIA2, ZNF569, ORC5, KDELR1, PRR29, ST20, PLCH1, ZNF573, SLC4A3, TRIM27, KCNIP2, APIP, SENP5, MLH1, TCIRG1,
RPA3, UBXN11, MXI1, RAB9B, QDPR, ALDH1L2, IMPDH2, PTPN21, TCP11L1, CFAP210, FBLIM1, NAXD, EMC10, SNRPD1, RBM14, FARS2, SLFN11, NUP58, DKK1, NEK3, KIF21A, ACOT6, PNRC1, ELMOD3, PPA1,
RAB20, CENPM, E2F1, ATP6V1A, NUDT2, CDKN2D, DNALI1, GLMP, MED19, ENDOD1, ING4, SRD5A1, ASH2L, PEX6, AKIRIN2, SQSTM1, CMTM3, ZCCHC10, AKAP13, RNF207, UBQLN2, ARHGAP12, PNPLA3, GNAL, GAN,
DNAJC5, RPUSD3, TMPPE, ZNHIT1, NIP7, FBXO11, NDUFB6, RFK, IMPA2, IQGAP2, TXNDC12, PHTF1, AKR1D1, BCL6, VHL, SLC30A6, CCDC9, GSDMC, GAREM1, ATP5F1E, SEC61A1, PARP6, LEPROT, ANXA7, SLC46A3,
PIPOX, NOL10, SPIN1, CFAP52, MMP24OS, PROCA1, CCDC196, PPP6R2, LEPR, TEDC1, RAD9A, TTC14, SCAMP4, ZNF830, ANGEL1, SLC9A8, FAM240C, FLOT1, EFEMP2, TLE5, STXBP1, C8orf82, TYSND1, TALDO1, CCNF,
SYBU, SPC25, CD109, SLC25A14, MRPS18B, ZFP41, CNP, YTHDF3, RILPL2, IQUB, COX7A2, EXOSC8, SPRING, PROKR1, STK11, RFXAP, GNL1, PRDM8, NTM, RPL17, ENY2, BUD23, TMUB1, MEF2D, ZCRB1,
ATP6V1E2, RND3, INTS12, ERI3, STC2, FARSB, GIPR, BZW1, POLR1G, ILK, OSBPL3, XRRA1, SLC2A6, MZT1, PAXBP1, TASP1, KIRREL3, CHD9, CCS, ITPR2, WDR37, PLCD3, ZNF628, CCDC77, RFESD,
TMEM97, BMP1, DAB2, FBXL4, ASB8, TARS1, NUP98, DYNC2I2, NKAPL, WSB2, PKMYT1, MYOM3, IKZF4, CNOT6, DNAJB4, OSBPL11, RAB12, SMG6, KIF20B, CACNA1G, RTTN, ARIH2, AGPS, TAX1BP3, LOX,
IMPA1, ZNF701, ANKFY1, RER1, NUP54, ZNF195, USO1, AKR1B1, C8orf33, PCED1A, AKAP11, DHX35, NRXN2, HNRNPA3, PTRHD1, PSEN1, TSSC4, BAZ2A, MCM3, PSKH1, NT5C, XRN1, TSKU, MAPK11, ST6GALNAC3,
PEX10, ABCA6, CALCOCO1, PELI3, C19orf48P, SPON2, GIGYF2, NR3C2, QRSL1, AKR1C3, TRAF7, BMPR2, ECH1, CDK5RAP3, SH3YL1, CCDC78, EOLA2, PREX1, NAALADL2, HINT1, GGT1, RAB28, DDX17, RASSF5, HPCAL1,
MEN1, NSUN2, MAST4, OLFM2, CCNB1, PC, INIP, HACD1, CLTCL1, STX17, PCOLCE, ABCF1, ZKSCAN4, C8orf76, BIK, PAAF1, FLT3LG, LAPTM4A, KLHL18, CEP85, TSPAN9, SPRED2, CA11, NPRL3, PEX13,
HCN3, ANAPC10, ZNF287, KANK2, GABARAP, TATDN3, AFG2A, HS3ST5, NEDD1, STN1, AMPD3, SELENON, SMIM29, HEXD, TRIM65, TGM5, RABGAP1L, RRS1, NKIRAS1, RRP15, FADS3, ZNF551, ARHGEF12, GAA, HSPA12A,
RNF215, NFIA, C3orf18, STYXL1, PTPN4, NAP1L3, MRI1, NAA30, WDFY2, TIMCC, EIF1AY, PPP6C, PMM2, CHMP5, SKIC8, TMEM18, MRPL36, CXCL3, BEND3, CCDC87, NUBP2, CLDN1, AREL1, UBE2O, DUSP8,
HABP4, LMNA, RMP64, WDR76, BRAP, POLR1A, PPP1CA, KCNAB2, TM9SF4, SUN1, CNOT1, PPWD1, RABAC1, ST3GAL3, ZNF488, AP5M1, FBLN1, PLK1, RPL30, GLRX3, ZBTB48, ZNG1A, DPH5, VASH2, GPR108,
CCDC3, CLYBL, TPM4, XCR1, USP12, ARHGEF19, PKD1, ARID3B, EMC1, TLR5, KIAA1143, LRRC47, ACVR2B, LIPE, SPCS3, FADS2, YTHDC2, RCCD1, BSX, NMD3, TRAF3IP2, ZNF714, GSE1, KLHDC8A, GANAB,
MATN1, TBL1Y, CXCL16, MZT2A, OTOP2, CDKN1C, CWC15, MRPS27, ATG7, PLAAT3, DENND2B, BNIP3L, HMGN4, PLIN2, CAMKMT, NCOA7, RALGAPB, ADRA2A, LHPP, SLC9A5, METAP1, EPB41, TUBGCP3, ZNF329, TIAM2,
HMG20B, CRYBG2, METTL27, FIBP, BOK, RMND5A, TBC1D16, ZC3H12C, RGMB, HGSNAT, CSNK1E, MTFMT, FGF5, TSLIG3A, IQCN, TOP1, DEXI, UBE3C, ACTR10, TK2, NAGK, NUP93, CDKL1, FOS, YWHAG,
AQP6, JUP, HDAC2, CDC42EP1, HMGB2, RPL7L1, IRF7, VPS33B, RPLP2, TBC1D22B, SMARCD2, NECAB3, CDC25A, ZZEF1, SLC75A1, IBA57, ACD, ZNF160, G6PD, MRPL51, RPL9, ADGRB3, SFMBT1, C19orf44, CRKL,
MLH3, EFCAB11, CNGA4, MICU1, COPS8, ERO1B, CEP72, GRB10, ANAPC4, CDCP2, NPDC1, LGALS8, GPBP1, METTL23, ZNF500, SLC39A10, APMAP, LPCAT3, TMEM134, RASGRP4, CHUK, RPL26L1, ZMAT2, NFX1, TSC22D4,
THUMPD1, GGACT, COX16, STAMBPL1, CDCA2, FCHSD1, TRIM62, TSHR, RBL1, CDYL, CHST10, DCN, NPHP4, PGK1, ERMAP, RETREG1, FAM107B, RHBG, ASMTL, MRPL21, SRP68, OMG, SIAE, FANCC, RPS6KA2,
OCEL1, FBXW5, LAMB1, MTR, ARL6IP4, THAP1, SRSF10, PATJ, ZNF749, NDUFV2, TWF2, PSMC4, EPHA1, UFSP1, UBE2E2, OCC1, SLC43A1, FAM187A, DIXDC1, EHBP1, NAA38, MPHOSPH8, GPN2, PRDM5, PIGV,
IGFBP6, CYB561A3, MAP1LC3B, ATP6V0E2, FSTL3, DUSP3, ZNF669, WFDC2, CHPF, GHDC, RTF1, KRABD2, UBL5, MNAT1, RHOD, BAIAP2, NXN, CCDC28A, ST3GAL1, FOXJ3, NDST1, NTNG2, PXMP4, GPD1, CPEB4,
VBP1, GEMIN5, UMPS, PPM1K, TMC7, ELMO2, SNAPC3, APEX2, CCDC136, OMA1, CKS2, DPP3, PSPH, CAPN10, DRAM1, TPMT, IKZF5, GNL3, ERICH1, EMX2, ABL1, MOCS1, ERCC8, ZNF585B, NONO,
FXYD1, TMEM41A, BBIP1, PSKH2, MIER2, SLC30A7, CNKSR3, LRRC46, BOLA1, ANKRD28, RBM33, EXOSC1, MAP2K2, ZNF571, GMPR, NAP1L4, NAT1, DHX37, PEX19, ING5, GYG1, TAF1B, SREBF2, GGA2, CNIH3,
ZPR1, CCDC24, ARID2, TERF2IP, HELZ, KLHDC3, RINT1, STARD7, DHFR2, LMBR1L, MAPK8IP3, NSUN4, RAB40C, FASN, ZNF707, RMDN2, MYLIP, MAN2A2, TRAPPC2B, MED28, FLYWCH2, HSPB8, PIR, PIGM, NUCKS1,
NDFIP2, ABI3BP, CCT6A, PKIB, USP5, SLC35A1, MEX3C, ORC1, DFFA, TBCB, TDRKH, EIF3B, HSD17B2, DOLK, GET1, MAP9, PGAP3, WDSUB1, CYTH3, RELCH, RGPD8, MOCS3, PRPF38B, CORO1C, TCTN2,
MCRIP2, EARS2, SEPSECS, MANEAL, HOXA10, LMAN2L, RHOBTB3, PSMA4, ARHGEF3, ETV3, TOMM34, NGRN, GLA, PTPRK, DTWD2, KCNJ10, PRKCD, ARL6IP5, HOXC13, ALS2CL, SF3A1, DLST, VWA7, ACOX3, ASPA,
CLTC, RAB5C, IRAK3, ARHGEF17, ZGRF1, JDP2, ERCC2, CDC26, CHRAC1, HEATR4, ZFPL1, PCK1, HSD17B8, ATRAID, MATN3, ATP5PB, SEMA3C, PRAF2, PTPN12, CCDC186, TMCC2, ZNF570, CLDND1, SULF2, REEP4,
ATP6V1G2, NIPA2, DCAF5, TVP23B, HADHB, NFE2L1, NAA20, WDR90, FGF1, SYT7, CAMSAP1, TMEM132A, BCL3, ESS2, MACF1, STEAP1, CPSF1, MIEF2, PRKD1, MCOLN1, PCDH9, CCNG2, P2RY2, ATP6V0D1, ZBTB1,
SENP2, BROX, SLC4A8, WDR19, KIF16B, EXD3, RRBP1, GTF3C2, CCNB1IP1, GPR153, FBLL1, ZNF20, IFNAR2, PDZD11, COASY, VGLL2, AHR, CCNC, PML, SLC35D4, SLIT3, DGKZ, WNT2B, RNF19B, CPNE8,
CYTH1, PDE12, PGM1, COG6, MED22, REL, SH3D19, TAMALIN, TUT7, PRKAG1, NPAS2, CCDC91, CCDC39, RNPS1, UVRAG, RPL18, ADRM1, CFAP119, POLA1, MAN1A1, KRT79, TYW1, HIGD2B, TUFM, MRPL15,
SFXN2, CYB561D1, UBE2E1, SSR4, TIGD3, AK9, PTOV1, NME6, CELSR3, MSTO1, AXDND1, MADCAM1, LCP1, CCDC124, HNRNPM, MRPL54, MAP4K1, AVPI1, DTNB, GADD45A, CRLF3, FOCAD, APC, C20orf96, SPTY2D1,
AKAP8L, IL1RN, MALT1, GNAI3, PPP1R3F, TZMP1, PRKACB, TMC4, USP22, TOLLIP, ITGB1BP1, PHF8, STARD10, CERS4, MTX2, ANP32E, ACHE, ZNF624, NDOR1, ZNF672, CRACR2B, LIX1L, ZNF736, MORN5, MRPL43,
YIF1A, ATXN1, PSMA2, RBM15, TMEM69, DKKL1, AHCY, PIGU, ZNF337, TP53I11, UPF3B, C2CD2L, RPA2, VPS53, ZNF419, ZNRF1, PECR, GAB1, FRS3, MIX23, MCUB, ADRA1B, MITD1, ABHD13, ZBTB9,
CRTC3, HINT3, GTF3C5, VAC14, NIPAL3, SNX6, SDHC, CDK5R2, PJVK, GNG12, BMP6, PEDS1, AP1S1, DNAH14, AMER1, KLRG1, RERE, ZFYVE19, TRIM67, UBE2I, KAT14, YBX2, GPC1, VIRMA, TFDP2,
GTF2A2, NDUFB8, ACTR2, PSIP1, TMEM158, MED29, RPS27, C11orf65, MMADHC, RHOG, SVOP, ANKAR, APLP1, ASPHD2, RSPO1, ZC3H6, TMCC1, LRRC32, DDRGK1, TRIM21, OAZ3, KHDRBS2, FAM76A, F3, AZIN1,
CIMAP3, MTFR1L, PLIN1, CCDC40, CFD, IQGAP3, MYPOP, RHBDF2, RAB3GAP2, RPL10, SHISA4, TSPAN15, COL4A6, GALC, SERPINB6, RPGR, TBL2, ZNF764, IFI6, TLNRD1, ZNF587, POR, KLK13, LRRD1, HIF1AN,
TYRO3, ZNF703, SFTPD, DDB1, DNAAF8, ZNF268, ARSI, CALHM2, ZBTB20, ABCD3, COQ4, NKAIN1, TMEM141, TAF1A, CHMP3, CETP, TRMU, CSNK1D, MTNAP1, DNAH9, PGAM1, RPP14, PAN2, DBT, COX7A2L,
MRFAP1, CHST3, MRPL13, NACC2, CACTIN, RARRES1, USP2, GLYATL1, SLC14A2, STX18, TMEM138, ZNF497, CCDC180, MVD, FARSA, ZNF251, JOSD2, NFIB, SEMA6C, EXOSC6, SHD, PIKFYVE, ATP5MF-PTCD1, BORCS8, SLC39A11,
DET1, TMEM62, MGLL, ELMOD2, WDR6, SDCCAG8, MCM8, SPEN, NDUFV1, VEZT, C14orf93, PIP4P1, SLC30A3, TRPM8, SLC31A1, ANKUB1, CTNNBIP1, ISOC2, CA9, NBAS, ZBED11, FSAF1, ESD, RAB21, IER2,
ZNF428, EIF3A, H2BC9, NDUFA2, PEX5, ZMAT1, BCL9L, ADH6, ALDH7A1, ADGRB2, PAF1, SETD5, MYO1E, NFATC4, TNFRSF10B, ZFYVE27, PSMB8, PKIG, LRP12, DDX23, SPAG9, SCYL1, POLR3H, ACLY, DNAJC30,
THOC5, H2AC12, ZNF367, ARMC7, ZNF280A, ABHD4, INO80E, ANKRD33B, SRP14, BMAL2, AK1, PDE3A, TLE6, CYRIB, CMC4, E2F2, H1-4, PIM3, HAUS4, EDEM3, ANKZF1, SELENOO, RAB14, CARINH, ARSG,
CISD1, TRABD2A, CADM4, EXOSC5, RANBP6, ACER3, ZBTB8A, HELZ2, TMED2, PPP3CB, PSAT1, ARMH4, FTO, NPM3, GSK3A, PPDPF, ZNF524, PHGDH, SH3GL3, EFNB1, NFYA, SLC22A4, ZMYM2, SCN4A, PGLS,
ARVCF, TAF8, CCL20, H1-0, BLOC1S5, STOML2, DOHH, MATCAP1, UFC1, REV3L, LRP3, MICU2, VCF2, MDM4, NAP1L2, TMX1, EPHA7, ATP1B1, GLE1, ARMCX1, TTC4, MYNN, RFFL, GABARAPL1, SRRM1,
SRPX, IFT56, KIF3C, KANK3, GPR137, CMTM4, RAD23A, TCFL5, ZNF878, EXOSC2, DDX6, PLPP1, SSPN, RPS26, ZNF726, SPAG7, TOE1, HIPK3, CCN1, SDC2, BMP4, ZSWIM9, FBXO28, MAD2L1, ZC3H10,
GPR37, BTBD3, PIGN, NUP107, NBPF12, YME1L1, TSPAN13, SUPT7L, BLOC1S6, LRRC56, GREM1, ZNF521, MTREX, KLHL23, CYB5R3, FKBP14, NF1, NUCB1, BTBD2, WIZ, SLC38A12, DHRS4L2, NET1, TOMM22, PRR14L,
RPS6, PTPRN, PEAK1, BAMBI, CAV1, CCT4, LRSAM1, ARFIP1, TRNP1, SF3B1, AMACR, SLC10A7, KANSL1L, RWDD2A, NR4A2, ATG12, SAC3D1, GALNT9, C10orf143, SLC18B1, ZNF410, ZNF22, DPY19L3, CHORDC1, WTIP,
ZNF200, THYN1, MPND, TRIP4, DNPEP, SDHAF4, ETFDH, PPIA, KCNG1, TCF7L2, MORN1, POLRMT, THADA, DNAJA1, PCSK4, SGSM1, CPSF6, CCDC15, HNRNPA0, MRC2, PIGG, ERBB2, TMEM150A, HES4, ARHGEF39,
WDR31, SNX24, SEMA3A, TMEM115, MAGEF1, TMEM260, KIFC3, H2BC5, PRDM11, CAPN1, PLEKHG5, ASTN2, PLXDC1, RBP4, FAIM, ZNF3, EID1, RPL37, GNL2, PIP5KL1, ZNF292, WASF3, DHX9, SLC68A1, NR1D2,
ZNF584, FANCL, GTF2I, ZNF860, SPRY3, UBL4A, PAG1, LYPLA1, LIN7C, CRCP, NEDD4L, CES5A, CARM1, RPS6KA1, KSR1, C1QBP, TSEN2, PRR5L, INPP5B, ALDH1L1, RNF25, KDM2B, SLC3A2, ZNF274, PLCB2,
FAM114A2, HYCC2, OCIAD1, HSDL2, ILKAP, ZNF321P, DYRK4, CPEB3, PRPF40B, DIPK1A, KATNAL1, PPP1R2, PIK3IP1, RBM43, DVL3, IL40, ZDHHC3, ZNFX1, CALM3, SLC4A1AP, CCNT1, ZNF250, LTBR, GAS2L2, PPP1R3C,
MSC, OXR1, ZNF805, ZYG11B, DPCD, RPRD2, ZNF174, RAPGEF6, UBE2C, PGS1, SLC44A2, E2F3, INCENP, ATN1, LMTK2, CAP1, PACSIN2, PIP4K2B, DGAT2, GMNN, CCT6B, ALAS1, ANKIB1, NRIP1, CAMSAP2,
SF3B5, OTUB2, AP3D1, PPARGC1A, ZNF461, ADORA2A, HSPB6, RPP30, FRAS1, VPS4B, ZNF721, ANKRA2, BMERB1, TECTB, ARSF, ZFAND4, NECTIN3, CGN, FHAD1, RASAL2, KIF9, KCTD20, PJA1, TRIP11, CCDC142,
CMIP, RNASEK, SNRPA1, ZNF492, COPB1, ZNF677, SRGAP2C, KCTD17, TTC7A, KLHL12, THOC2, PARPBP, PLA2G6, HDDC2, HNRNPLL, ZNF540, MYORG, SMCR8, MRPS16, CDC14A, MGRN1, GLRA3, TRAJ54, BMS1, MBNL1,
GRM3, DNAJC3, INSIG2, MFAP5, FBXL17, TMTC3, OFD1, FOSB, ZNF708, SYS1, CRBN, TASOR2, PIGB, TTF1, PAFAH1B1, RAB30, SLC7A5, CHST8, TOR1AIP2, VPS18, SHPRH, CARNMT1, C10orf53, NFE2L2, PARP2,
RAB5B, CAD, CFAP68, CSNK1A1, PPP2R3A, RPS6KC1, SETX, RPL22, METTL18, ADRB1, HAUS8, MEIG1, ZNF528, TEFM, ARHGAP21, MRPL17, ZNF691, CHEK2, LCA5L, VCF1, SBF1, ALG8, RBM42, SLC30A1, PRMT2IP,
TFPT, CNOT11, CNIH4, ARPC1A, PDLIM5, PSAP, NANS, ROBO1, RNF166, GNG2, RAB27B, GPR6, NT5DC3, TRIM69, SHISA5, SLC2A10, KPTN, MED6, NAIF1, ARRDC4, L3MBTL2, SGTA, NBPF19, ZFTRAF1, HNRNPA2B1,
FBRSL1, NUTM1, MXD3, PKD2, SMOC1, METTL6, USP28, ALDH1A2, MTHFD1L, ATXN7L1, TTC12, DYNC1H1, TTYH2, DAAM2, RGS12, DUSP13B, NOL3, MAT2A, ESCO2, MRPL24, DEPP1, THSD1, NSA2, TMEM68, EEIG1,
LRRN3, GATC, ATL3, SMARCB1, CELSR2, PARS2, DLAT, PDCD2L, RBM23, TCF3, ALDOA, APOC2, MIF, FBXW8, ACBD3, BRPF1, PLD2, SMIM1, DAZAP1, ZNF880, CACNA1C, NECAP2, TAF10, LHX4, RNF31,
CYLD, SEC16A, FKBP3, VEGFB, STARD3NL, C17orf75, RNF34, BMP2K, FLRT3, RBM10, SLC20A1, CPQ, FBXO16, CRYZ, TAF15, TMEM254, HSD11B1L, CIDEC, EBF1, CLIP2, ZNF611, GJA3, SAMD3, FGGY, PRR5,
ADHFE1, MYO15B, BCDIN3D, SLC25A18, WHR1, NABP1, TCF25, RPL11, SNTB1, SAE1, GSKIP, SKIDA1, HRAS, GATAD1, MEDAG, SRSF1, OSTF1, ABCA8, SPTLC2, RAPH1, DNMBP, CD151, PURA, USP35, GPR161,
NMT1, SRA1, CPOX, ZNF197, DYNLT2B, FGF22, NSD2, EPS8L3, KCNC3, DIP2C, PRR7, PLBD1, MAPKAPK2, IRF2BPL, CHTF18, RAVER2, PNMA8A, PUS7L, AKAP5, FAM20C, CIAO3, MRPL55, DERL1, GGCX, TMEM185B,
MYL5, ZNF610, TTI2, NEK10, DRC4, NCLN, RBBP7, SMS, YIF1B, PRR5-ARHGAP8, CPS1, ATP8B1, PTK2B, ZBED8, ZCCHC24, RWDD1, CNPPD1, HSPG2, IPO9, DIP2B, CA13, MEIOB, RPS5, ADORA2B, ISY1,
KBTBD3, LHX6, ETFRF1, KRT23, AFF4, GINM1, MED25, HAUS3, DOP1B, ZNF776, NUTF2, FIZ1, TBX2, PYROXD2, SPATA7, PER3, FGR, TFIP11, AP1G2, TMED3, PPTC7, CDA, RITA1, CDK5, RNF145,
APAF1, PIP5K1A, POLDIP2, NABP2, STX3, UQCRQ, ENDOV, ZKSCAN1, SOD1, PSME1, PFDN2, RB1, DHRS11, BAG5, ZBED6, SEPTIN5, TNK1, ATP10D, CPNE1, PSORS1C1, GRM1, NFKBIL1, GNPNAT1, BATF3, ATP5MG,
VAMP8, EIF4H, RUNX2, GSTM4, STAT1, ARID1A, KIAA2013, GAK, POLN, TMEM169, GSTO1, POTEF, IPO7, VSTM4, CDC20, TRMT10C, ZNF443, SCN4B, PIEZO1, IL17RC, MTG2, CMPK1, TADA2B, CCDC157, GPR39,
CNTRL, METTL22, ZGPAT, MFRP, MARCHF6, SCAMP3, TEX261, RUVBL1, CEP19, ZNF227, SAXO2, ZHX1, LYRM7, ZBED8L, ACAD11, LTBP1, SON, CIPC, LTBP2, DOCK11, PMP22, DNAJC16, ADGRA3, PTGS2, TDRD7,
AKIP1, CD55, CHST7, POM121C, UBE2S, HPCAL4, MGST2, PRCD, ADAT3, CCDC167, MAP3K7CL, PKLR, R3HCC1L, PEX11A, OSCP1, COL11A1, OGFOD2, CTSV, RSBN1, P4HA3, L3MBTL3, PABIR2, JAGN1, SIX4, AURKA,
HSD17B10, KDM7A, DHRS13, LRPAP1, EPG5, MRPS25, SOCS2, GRIN1, ZNF692, SLC9A1, UQCC2, TSNAXIP1, SEM1, OPLAH, XRCC1, RBM27, PPL, NEK6, SELENOI, CEP55, DELE1, PTGER2, HDGFL2, ITGAL, GPBP1L1,
MFSD1, UQCC6, TNFRSF1A, PRPF38A, CAPNS1, MSANTD4, SIAH1, TONSL, GARNL3, TGIF2, NISCH, ATG10, MKRN1, PARP3, GNA12, FOXRED2, KLF13, SAMTOR, CBLB, CLUH, ZNF451, HDAC5, CCT5, FBXL3, ZNF383,
STK38L, GPR85, MRS2, RIMKLB, METTL17, ZFR, MVB12A, RAB11FIP2, LRRFIP1, AHCTF1, MPP2, DDAH1, FBF1, PDE11A, KDM6B, AP3M2, GLCE, MAX, PCCA, DESI1, ETFBKMT, SENP6, DEPDC7, CLDN23, KRT16,
KDSR, FAP, C5orf63, PPP1R12C, METTL15, ABHD6, SNAPC5, TNPO2, DGKD, KLHL7, ALG2, GYS1, SNED1, LMOD1, POLK, PFAS, CACNG2, B3GNT4, KIF2C, PCBD1, ME1, SLC22A23, CD99, CLN6, ERO1A,
ZMYND8, TJP3, ADISSP, SH3RF1, WDR17, TRAK1, SRSF9, RPS18, SMIM14, CYB5R2, PTPN11, HMG20A, SWI5, SMCHD1, ANKRD23, PDLIM7, DPM3, ABCB6, ANTXR1, PLA2G12A, TNNI3K, MANEA, RGS5, ZNF133, MICOS10-NBL1,
ZKSCAN5, ESF1, SERPINB9, INPP5K, BST1, GPR21, GADD45G, VPS37A, DENND4C, CHDH, SRSF11, ACP1, BBS10, NTRK1, XBP1, PTBP1, LZTFL1, TTI1, DENND5A, LRP10, PROCR, RBM17, CYP20A1, MAFB, CEBPZ,
RPL39, ANKRD40, UTS2B, OPN3, PLSCR1, RRM2B, FUCA1, ZNF391, GPBAR1, DCLRE1C, ABCB10, PLEKHA2, MED13, COMMD8, CEP95, DHX32, TRPC7, PRRX2, COL6A1, GAB3, RAB39A, NUP153, DSE, AMPD2, TESK2
